# MP:0005088 increased acute inflammation

Organism: Mus musculus
Source: Enrichr library MGI Mammalian Phenotype 2017
Set type: genes associated with a phenotype

Genes (16):
Cybb, Nfe2l2, Cd44, Mir223, Ppm1a, Stip1, Lif, Mst1r, Hpgds, Akna, Serpine1, Cpn1, Ntan1, Prkcd, Mir146, Arrb2
